thiamine pyrophosphate transmembrane transport
Homo sapiens, Gene Ontology annotations

The process in which thiamine pyrophosphate is transported across a membrane.

Identifier: GO:0030974
Synonyms: thiamin diphosphate transport; thiamin pyrophosphate transport; thiamine diphosphate transport; TPP transport
Parent terms: is a quaternary ammonium group transport; is a organophosphate ester transport; is a thiamine transmembrane transport
Aspect: biological process
Evidence codes: IBA biological aspect of ancestor; IDA direct assay; IEA electronic annotation; IMP mutant phenotype

Genes annotated directly (2):
- SLC44A4 (solute carrier family 44 member 4): involved in, IDA PMID:24379411; IMP PMID:24379411; IBA; IEA
- SLC25A19 (solute carrier family 25 member 19): involved in, IDA PMID:17035501; IBA
